Organism: Homo sapiens
Source: GenCC gene-disease validity submissions

Genes (1):
- KMT5B (lysine methyltransferase 5B): strong (autosomal dominant, Illumina) PMID:19344873 PMID:27479843; strong (autosomal dominant, Labcorp Genetics (formerly Invitae)) PMID:22495306 PMID:22542183; definitive (autosomal dominant, G2P) PMID:28135719 PMID:29276005; strong (autosomal dominant, PanelApp Australia); 1 more

Disease: intellectual developmental disorder, autosomal dominant 51
Identifier: MONDO:0030917
